GO term: negative regulation of JUN kinase activity
Species: Homo sapiens
Database: Gene Ontology annotations
Description: Any process that stops, prevents, or reduces the frequency, rate or extent of JUN kinase activity.
Identifier: GO:0043508
Synonyms: down regulation of JNK activity; down-regulation of JNK activity; downregulation of JNK activity; negative regulation of JUNK activity
Parent terms: is a negative regulation of MAP kinase activity; is a regulation of JUN kinase activity; is a negative regulation of JNK cascade
Aspect: biological process
Evidence codes: IBA biological aspect of ancestor; IDA direct assay; IMP mutant phenotype; ISS sequence or structural similarity

Genes annotated directly (7):
- AIDA (axin interactor, dorsalization associated): acts upstream of or within, IDA PMID:17681137 | involved in, IBA
- DNAJA1 (DnaJ heat shock protein family (Hsp40) member A1): involved in, IMP PMID:24512202
- HIPK3 (homeodomain interacting protein kinase 3): involved in, ISS
- MAPK8IP1 (mitogen-activated protein kinase 8 interacting protein 1): involved in, ISS
- NPPA (natriuretic peptide A): involved in, IDA PMID:22399583
- PDCD4 (programmed cell death 4): involved in, ISS
- PTPN22 (protein tyrosine phosphatase non-receptor type 22): involved in, IMP (occurs in monocyte; happens during cellular response to muramyl dipeptide) PMID:23991106
